orofacial cleft 10
Rattus norvegicus, Rat Genome Database disease ontology annotations

An orofacial cleft that has material basis in mutation in the SUMO1 gene on chromosome 2q33.

Identifier: DOID:0080403
Synonyms: nonsyndromic cleft lip with or without cleft palate 10; OFC10
Parent terms: is a orofacial cleft
Evidence codes: ISO sequence orthology

Genes annotated directly (2):
- Sumo1 (small ubiquitin-like modifier 1): ISO from CTD; ISO from ClinVar; ISO from OMIM
- Irf6 (interferon regulatory factor 6): ISO from ClinVar PMID:26346622
